Organism: Homo sapiens
Source: GenCC gene-disease validity submissions

Genes (1):
- PDCD10 (programmed cell death 10): strong (autosomal dominant, Genomics England PanelApp); strong (autosomal dominant, Labcorp Genetics (formerly Invitae)) PMID:15543491 PMID:17041941; definitive (autosomal dominant, G2P) PMID:15543491 PMID:16380626; strong (autosomal dominant, PanelApp Australia) PMID:15543491 PMID:30356112

Disease: cerebral cavernous malformation 3
Identifier: MONDO:0011305
